Gene list: Hemochromatosis type 3
Species: Homo sapiens
Database: Enrichr library Rare Diseases GeneRIF Gene Lists
Set type: genes associated with a disease
Resource: https://www.ncbi.nlm.nih.gov/gene/about-generif

Genes (41):
SLC40A1, HLA-DRB1, ACE, PCSK7, FGB, PROCR, WNT5A, AGTR1, HLA-A, TGFB1, SPINK1, COL5A2, TF, GSTP1, TFR2, HAMP, HRES1, MSTN, SERPINA1, HBB, ALAS2, APP, TFRC, SLC12A3, ELMO1,
APOE, COL3A1, KRT18, MTHFR, SERPINE1, HHIPL2, HJV, MAPT, NOS3, CYBA, ITGB3, KRT8, F5, CCR5, HFE, UNC13D
